SNU-449
Homo sapiens, Harmonizome dataset Sanger Dependency Map Cancer Cell Line Proteomics

cell line derived from Hepatocellular Carcinoma Tumour (Cell Model Passports, SIDM01194)

Link: https://cellmodelpassports.sanger.ac.uk/passports/SIDM01194
Set type: cell line
Association: gene-cell line associations by differential expression of genes across cell lines
Measurement: protein expression by mass spectrometry

Higher abundance (96):
- NUSAP1 (nucleolar and spindle associated protein 1)
- NPC1 (NPC intracellular cholesterol transporter 1)
- YME1L1 (YME1 like 1 ATPase)
- MCU (mitochondrial calcium uniporter)
- IARS2 (isoleucyl-tRNA synthetase 2, mitochondrial)
- MRPL10 (mitochondrial ribosomal protein L10)
- VDAC3 (voltage dependent anion channel 3)
- L1CAM (L1 cell adhesion molecule)
- AIFM1 (apoptosis inducing factor mitochondria associated 1)
- PTCD1 (pentatricopeptide repeat domain 1)
- MKKS (MKKS centrosomal shuttling protein)
- TIMM10 (translocase of inner mitochondrial membrane 10)
- CNP (2',3'-cyclic nucleotide 3' phosphodiesterase)
- ACOT9 (acyl-CoA thioesterase 9)
- TACO1 (translational activator of cytochrome c oxidase I)
- C1orf35 (chromosome 1 open reading frame 35)
- DHTKD1 (dehydrogenase E1 and transketolase domain containing 1)
- UBAC1 (UBA domain containing 1)
- MRS2 (magnesium transporter MRS2)
- NLE1 (notchless homolog 1)
- TIMM50 (translocase of inner mitochondrial membrane 50)
- ECI2 (enoyl-CoA delta isomerase 2)
- TMEM120A (transmembrane protein 120A)
- ARMC10 (armadillo repeat containing 10)
- TOMM22 (translocase of outer mitochondrial membrane 22)
- RAB11B (RAB11B, member RAS oncogene family)
- NT5DC3 (5'-nucleotidase domain containing 3)
- ACBD5 (acyl-CoA binding domain containing 5)
- OPA3 (outer mitochondrial membrane lipid metabolism regulator OPA3)
- OXA1L (OXA1L mitochondrial inner membrane insertase)
- ZNF248 (zinc finger protein 248)
- COX19 (cytochrome c oxidase assembly factor COX19)
- PRKDC (protein kinase, DNA-activated, catalytic subunit)
- LRRC59 (leucine rich repeat containing 59)
- MRRF (mitochondrial ribosome recycling factor)
- EPN3 (epsin 3)
- ARNT (aryl hydrocarbon receptor nuclear translocator)
- SCAMP4 (secretory carrier membrane protein 4)
- NOC2L (NOC2 like nucleolar associated transcriptional repressor)
- MRPL12 (mitochondrial ribosomal protein L12)
- EPN2 (epsin 2)
- POLR1E (RNA polymerase I subunit E)
- DHX9 (DExH-box helicase 9)
- CCDC171 (coiled-coil domain containing 171)
- MTR (5-methyltetrahydrofolate-homocysteine methyltransferase)
- GTPBP4 (GTP binding protein 4)
- GRAMD1C (GRAM domain containing 1C)
- RPL7L1 (ribosomal protein L7 like 1)
- GNL2 (G protein nucleolar 2)
- MRM1 (mitochondrial rRNA methyltransferase 1)
- DPM3 (dolichyl-phosphate mannosyltransferase subunit 3, regulatory)
- NSA2 (NSA2 ribosome biogenesis factor)
- NOP53 (NOP53 ribosome biogenesis factor)
- NOC3L (NOC3 like DNA replication regulator)
- ABCB1 (ATP binding cassette subfamily B member 1)
- SLC39A10 (solute carrier family 39 member 10)
- NDUFAF4 (NADH:ubiquinone oxidoreductase complex assembly factor 4)
- TMEM245 (transmembrane protein 245)
- RPF2 (ribosome production factor 2 homolog)
- TGFB2 (transforming growth factor beta 2)
- PTRH2 (peptidyl-tRNA hydrolase 2)
- AGK (acylglycerol kinase)
- FTSJ3 (FtsJ RNA 2'-O-methyltransferase 3)
- ESYT2 (extended synaptotagmin 2)
- DDX18 (DEAD-box helicase 18)
- PVR (PVR cell adhesion molecule)
- NVL (nuclear VCP like)
- MMP27 (matrix metallopeptidase 27)
- FMNL2 (formin like 2)
- SF3B1 (splicing factor 3b subunit 1)
- TIMM9 (translocase of inner mitochondrial membrane 9)
- PON2 (paraoxonase 2)
- OSBPL8 (oxysterol binding protein like 8)
- SLC25A12 (solute carrier family 25 member 12)
- ARK2N (arkadia (RNF111) N-terminal like PKA signaling regulator 2N)
- HCCS (holocytochrome c synthase)
- H2AC3P (H2A clustered histone 3, pseudogene)
- COX20 (cytochrome c oxidase assembly factor COX20)
- TMEM40 (transmembrane protein 40)
- LOC101928860
- SLC25A10 (solute carrier family 25 member 10)
- CYB5B (cytochrome b5 type B)
- TOMM5 (translocase of outer mitochondrial membrane 5)
- PGRMC2 (progesterone receptor membrane component 2)
- TIMM13 (translocase of inner mitochondrial membrane 13)
- LONP1 (lon peptidase 1, mitochondrial)
- GNA13 (G protein subunit alpha 13)
- HNRNPA3 (heterogeneous nuclear ribonucleoprotein A3)
- ARF6 (ARF GTPase 6)
- MRPS15 (mitochondrial ribosomal protein S15)
- TOMM20 (translocase of outer mitochondrial membrane 20)
- CYC1 (cytochrome c1)
- DDX50 (DExD-box helicase 50)
- ABCC4 (ATP binding cassette subfamily C member 4 (PEL blood group))
- MAVS (mitochondrial antiviral signaling protein)
- TFB2M (transcription factor B2, mitochondrial)

Lower abundance (98):
USP8, STAMBP, UCK2, ATP11A, UBP1, FAM91A1, TUBAL3, HK2, ZNF622, UROD, TAF12, HSP90AB4P, GSS, DNLZ, MEMO1, POLA2, TARBP1, USP16, RWDD1, EDC3, ARHGEF1, CTSS, DDA1, RELA, PABPC1L,
CALCOCO2, MANSC1, UBXN7, SMARCE1, SEC31A, PTPRS, BLTP2, LSM12, SEC16A, FRMD8, GBF1, APOL4, FCRLA, MSK32, MAT2A, GEMIN4, CHMP5, RPIA, MARVELD2, LDHB, TBC1D15, DCP1A, EIF4A2, FLYWCH2, TPT1,
USP24, LRRC27, ZRANB2, NUBP2, UFM1, PUS7L, ENSA, TAF7, ATXN2, CBL, BCOR, APC2, ALAD, SRSF2, GABARAPL2, CLASP2, SCG2, GSTP1, CWF19L1, HYI, TBL1XR1, PRTFDC1, GTPBP1, PIK3C3, SETD3,
PGM1, PCYT2, RBPJ, SNRNP27, METTL1, SLC7A1, PPM1B, AGL, GOPC, CALB2, PBDC1, PTPN12, MNAT1, SRBD1, PLSCR1, LENG1, CNPY4, CIB1, CCDC71, HSD3B1, OTUD4, DPP3, FAH
